# Clomipramine hydrochloride

Organism: Homo sapiens
Source: DSigDB
Evidence: approved drug, ChEMBL activity

Targets (1):
- KCNH2 (potassium voltage-gated channel subfamily H member 2): Potency 5011.9 nM
